# cystoblast

Organism: Drosophila melanogaster
Source: Alliance of Genome Resources curated wild-type expression

Female germline cell which is the daughter of a female germline stem cell. It is found in region 1 of the germarium. It divides four times to give rise to 16 daughter cyst cells, which together form a germline cyst. Division is through a cleavage-like process, with the daughter cells being smaller than the parent cystoblast.

Genes expressed here (14):
- bam (bag of marbles): (oogenesis, transcript expression) PMID:2279698; (adult stage, transcript expression) PMID:2279698; 8 more
- bgcn (benign gonial cell neoplasm): (adult stage, northern) PMID:10924476; (oogenesis, northern) PMID:10924476
- Caf1-55 (Chromatin assembly factor 1, p55 subunit): (oogenesis, immunohistochemistry) PMID:22241697
- cup (cup): (oogenesis, northern) PMID:9118812; (adult stage, northern) PMID:9118812
- Dad (Daughters against dpp): (oogenesis, in situ reporter) PMID:14973291
- fs(1)K10 (female sterile (1) K10): (adult stage, RNA in situ) PMID:1959135; (oogenesis, RNA in situ) PMID:1959135
- fu (fused): (oogenesis, immunohistochemistry) PMID:22365848
- how (held out wings): (oogenesis, immunohistochemistry) PMID:22163028
- Mad (Mothers against dpp): (adult stage, immunohistochemistry) PMID:14973291
- Myc (Myc): (oogenesis, immunohistochemistry) PMID:18528333
- nanos (nanos): (oogenesis, immunohistochemistry) PMID:9435288; (third instar larval stage, immunohistochemistry) PMID:15182671; 2 more
- shu (shutdown): (oogenesis, immunohistochemistry) PMID:10978289; (adult stage, immunohistochemistry) PMID:10978289
- TER94 (Transitional endoplasmic reticulum 94): (oogenesis, northern) PMID:10564274; (adult stage, northern) PMID:10564274
- Trf2 (TATA box binding protein-related factor 2): (oogenesis, immunohistochemistry) PMID:17015475

Identifier: FBbt:00004876
Parent terms: is a female germline cell; part of germarium
